GO term: assembly of large subunit precursor of preribosome
Species: Schizosaccharomyces pombe
Database: Gene Ontology annotations
Description: The aggregation, arrangement and bonding together of a set of components to form the large subunit precursor of the preribosome.
Identifier: GO:1902626
Synonyms: preribosome, large subunit precursor formation
Parent terms: is a protein-RNA complex assembly; part of ribosomal large subunit assembly
Aspect: biological process
Evidence codes: EXP inferred from experiment; IBA biological aspect of ancestor; IEA electronic annotation; ISS sequence or structural similarity

Genes annotated directly (23):
- brx1 (ribosome biogenesis protein brx1): involved in, EXP PMID:36423630
- erb1 (WD repeat/BOP1NT protein): involved in, EXP PMID:36423630
- grn1 (GTPase Grn1): involved in, EXP PMID:36423630
- has1 (ATP-dependent RNA helicase Has1): involved in, EXP PMID:36423630
- llp1 (ribosome biogenesis protein Llp1): involved in, EXP PMID:36423630
- mak16 (nuclear HMG-like acidic protein Mak16): involved in, EXP PMID:36423630
- mdn1 (midasin): involved in, EXP PMID:27667686
- mrt4 (mRNA turnover and ribosome assembly protein Mrt4): involved in, EXP PMID:36423630
- nip7 (RNA-binding and ribosome biogenesis protein): involved in, EXP PMID:36423630; IEA
- nog1 (GTP-binding protein Nog1): involved in, EXP PMID:36423630; IEA
- nop16 (ribosome biogenesis protein Nop16): involved in, EXP PMID:36423630
- nop52 (Nop52 family nucleolar protein): involved in, EXP PMID:36423630
- nsa2 (ribosome biogenesis protein nsa2): involved in, EXP PMID:36423630
- ppp1 (pescadillo-family ribosome biogenesis protein): involved in, EXP PMID:36423630
- rlp24 (ribosome biogenesis protein rlp24): involved in, EXP PMID:36423630; IEA
- rlp7 (ribosome biogenesis protein rlp7): involved in, EXP PMID:36423630
- rpf1 (Brix domain-containing protein Rpf1): involved in, EXP PMID:36423630
- rpf2 (Brix domain-containing protein Rpf2): involved in, ISS
- spb1 (rRNA methyltransferase Spb1): involved in, EXP PMID:36423630
- SPOM_SPAC8F11.04 (U3 snoRNP-associated Cic1/Utp30 family protein): involved in, EXP PMID:36423630
- SPOM_SPCC1827.05C (RNA-binding protein NIFK): involved in, EXP PMID:36423630
- tif6 (translation initiation factor-like ribosome biogenesis protein): involved in, EXP PMID:36423630; IBA
- ytm1 (ribosome biogenesis protein Ytm1): involved in, EXP PMID:36423630
